Organism: Candida albicans SC5314
Source: Gene Ontology annotations
Aspect: biological process
Evidence codes: IDA direct assay; IMP mutant phenotype

Genes annotated directly (1):
- HPD1 (Hpd1p): acts upstream of or within, IDA PMID:24497638; IMP PMID:24497638

GO term: propionyl-CoA catabolic process
The chemical reactions and pathways resulting in the breakdown of propionyl-CoA.
Identifier: GO:1902859
Synonyms: propionyl-CoA breakdown; propionyl-CoA catabolism; propionyl-CoA degradation
Parent terms: is a fatty-acyl-CoA catabolic process; is a propionyl-CoA metabolic process
